action potential
Homo sapiens, miEAA, miRPathDB GO Biological process mature

microRNAs (4):
hsa-miR-133a-3p, hsa-miR-133b, hsa-miR-3201, hsa-miR-4791
